ZBED5 (zinc finger BED-type containing 5)
Homo sapiens, ChEA3 tissue library, hematopoietic

Content: genes co-expressed with the factor in samples of this tissue

Co-expressed genes (300):
RP11-616M17.1, THSD7A, ERP29P1, TRBV20-1, RP1-152L7.9, SNRPCP6, ALDH5A1, SMG1P6, RP11-344A7.1, OR11H4, AC087163.3, BSX, RP11-561C5.1, OR2W6P, MSS51, ZNF101, MTCYBP13, KRABD1, TPO, VPS26B, AC093899.3, CDRT15, ACVR2B, ZNF836, BAGE5,
IL6RP1, RP11-822E23.3, CDRT15P1, SUMO2P12, KRT18P3, ANKZF1, RP11-503I22.2, CDRT15L2, RPL23AP23, FLT3LG, CTC-451P13.1, GYG2, ZNF629, RP11-53M11.5, GPATCH3, ZNF681, ZNF300P1, CCDC192, SRSF11, MTIF3, AC092066.6, SHE, RPL21P12, PSAT1P4, LRRC46,
ZSCAN30, BTF3L4P2, RP11-404E12.1, CRYGEP, MTND5P12, RP11-76H14.5, ZNF317, EML3, AC079741.2, CTD-2553L13.7, RP11-662I13.1, RPL5P14, NPPC, RP11-290P14.2, KSR2, AGTPBP1, MYL6B, CRYGD, MTCO3P27, ZNF843, VSIG10, RPL15P3, OFD1, FHL5, ATP5MGP7,
SNUPN, NPIPB1P, ZNF625-ZNF20, LGALS7B, METTL9, TAF9BP1, MTCO3P13, WBP1LP1, SLC61A1, PHF11, ARHGAP19, ARL6, COLGALT1, RPS12P21, REC114, ANOS2P, RPL9P25, CTC-281F24.2, TMEM156, PIP5KL1, RP11-210K20.6, RP11-883G10.1, USP4, RP11-814M22.2, AC138028.1,
RP13-122B23.9, AC151960.1, TBC1D15, MESTP1, AC016549.1, PER3, AL008723.1, RPS3AP42, RP3-431C21.1, SEMA4B, MCF2L2, HEXD, CFL1P2, RP11-237P21.1, RPL23AP18, RP13-650G11.1, NUAK2, PFDN5, TRIM52, RP1-6P5.2, SERPINI2, CTD-2008O4.1, RP11-107C16.2, CLDN16, AC004980.8,
DMGDH, FGFR1, GAPDHP38, PEX5L, ARL14EP, SPECC1L-ADORA2A, FAM53C, CDY4P, ENPP7P10, AP004289.2, ARSF, SRGAP3, SLC17A8, SUMO1P3, RP11-219I21.1, AC018804.6, LMBR1L, TRAV10, TRAF5, RP11-100N21.1, RP11-183E9.2, PLEKHM1P1, KLHL36, ZNF578, CTD-2290P7.1,
RP11-611L7.2, WIF1, P2RY10, TSPAN13, KDM6A, RP1-102G20.2, ISY1, MPZL2, TSPAN10, BTF3L4, OR8U8, MYO18A, ANKRD44, ADAM29, DBF4P1, PNKDP1, COX7B, CREG2, HMHB1, ZNF90P3, AC007016.3, MAGED1, DHX8, YWHAQP5, RP11-651P23.2,
RP11-490G8.1, DNAJC4, RP11-331H13.1, AC243945.1, SLC47A2, SLC12A9, AL691477.1, BRD3, AC016712.1, LRRC37A9P, DTYMK, NAIF1, FOXR2, CYCSP10, UACA, CYP1A2, ACACB, ASGR1, WFDC11, ERGIC1, RFPL1, RNF6, C3orf70, TLE4, ZNF684,
CCNHP1, RPL7P50, ZSCAN2, SELENOT, CTD-3214H19.12, SUMO2P6, CTC-512J14.1, ELP4, RPL5P12, CCDC40, MGAT5B, CCNB3, MIR9-1HG, KANSL1L, ZNF107, DIP2C, MCHR2, HSDL1, BRDT, RP3-486D24.1, RPL12P14, RP11-613C6.4, ULK4, SCAND3P1, NLRP11,
DDX19A, RNF125, RSPH10B, MRPS36P4, CSGALNACT1, CTRC, ZNF23, RP11-558O12.1, RP1-223H12.5, FRG1HP, RSU1P2, TXLNGY, TCF23, AC022210.2, WWP1, JMJD1C, RP11-483G21.3, CA6, RNASE10, TBC1D7, RSPH10B2, AC004953.1, GATM, GRM1, IQCK,
RP13-512J5.1, GAPDHP64, RP11-473O4.1, PHLDA3, ENTPD8, RPL7P15, RP11-84O12.2, RP11-1212A22.7, TUFT1, ATP6V0D2, MTND4P35, GGT6, SLC29A4, OTUD3, RP11-69M1.3, RP13-461N9.2, RP13-130D24.1, SLC25A34, PRDM2, RPL7AP30, RP11-46I8.1, SSX5, RP1-40G4P.1, SAXO4, SV2C,
KCNAB3, LRRIQ1, CTD-2270N23.1, AP003068.18, NPFFR1, RPL18AP7, TNNT2, DUX4L28, NELFA, PRDM12, RP11-16F15.2, AC016629.7, DAP3P1, PIGZ, MTCYBP18, RPL12P46, OR10H2, CD209, TTLL10, MTCO1P6, TSC1, CD200, CLDN14, RMP64, TMC7
